Gene list: enilconazole
Species: Homo sapiens
Database: Harmonizome dataset CTD Gene-Chemical Interactions
Description: A racemate comprising equimolar amounts of (R)- and (S)-enilconazole. A fungicide used to control a wide range of fungi including Tilletia and Helminthosporium spp. on fruit, vegetables and ornamentals. It is also used in veterinary medicine as a topical antimycotic. (Chemical Entities of Biological Interest Ontology, CHEBI_81927)
Link: http://ctdbase.org/detail.go?type=chem&acc=C017435
Set type: chemical
Association: gene-chemical associations by manual literature curation
Measurement: association by literature curation

Genes (10):
CYP3A4 CYP19A1 RORA NR1I3 CYP51A1 RARG CYP1A1 AR NR1I2 RARA
